Organism: Rattus norvegicus
Source: miEAA, miRTarBase mature

microRNAs (1):
- rno-miR-29a-3p

microRNA set: Rest
